Gene list: BMP2 and Canonical WNT Signaling in Pulmonary Artery Endothelial Cells
Species: Homo sapiens
Database: Enrichr library Elsevier Pathway Collection
Set type: genes taking part in a curated pathway
Resource: http://www.transgene.ru/disease-pathways/

Genes (20):
- CCND1 (cyclin D1)
- WNT3A (Wnt family member 3A)
- GSK3B (glycogen synthase kinase 3 beta)
- BMPR1B (bone morphogenetic protein receptor type 1B)
- MAPK3 (mitogen-activated protein kinase 3)
- LEF1 (lymphoid enhancer binding factor 1)
- BMPR2 (bone morphogenetic protein receptor type 2)
- BMP2 (bone morphogenetic protein 2)
- DVL1 (dishevelled segment polarity protein 1)
- MYC (MYC proto-oncogene, bHLH transcription factor)
- TCF4 (transcription factor 4)
- BIRC5 (baculoviral IAP repeat containing 5)
- LRP6 (LDL receptor related protein 6)
- MAPK1 (mitogen-activated protein kinase 1)
- VEGFA (vascular endothelial growth factor A)
- AXIN1 (axin 1)
- BMPR1A (bone morphogenetic protein receptor type 1A)
- CTNNB1 (catenin beta 1)
- LRP5 (LDL receptor related protein 5)
- FRAT1 (FRAT regulator of Wnt signaling pathway 1)
